Gene list: Arthropathy
Species: Homo sapiens
Database: Harmonizome dataset DisGeNET Gene-Disease Associations
Description: A bone inflammation disease that is located_in joint. (Human Disease Ontology, DOID_381)
Link: https://www.disgenet.org/browser/0/1/0/C0022408
Set type: disease
Association: gene-disease associations curated from genetic association studies
Measurement: genetic association by data aggregation from genome-wide association and other genetic association studies

Genes (8):
IL12B, LCN2, CASP1, FUT4, IL4R, IL6, CRP, SMUG1
